# shows

Organism: Homo sapiens
Source: Harmonizome dataset GeneRIF Biological Term Annotations
Set type: biological term
Association: gene-biological term associations from literature-supported statements describing functions of genes
Measurement: association by literature curation

Genes (1510):
PC AVPR2 EDN1 FABP4 INPPL1 APOBEC3G SRSF9 INHBA P2RX7 KCNJ2 CACNA1C SQSTM1 YAP1 CYP4F8 MMP1 NOS2 HLA-DQB1 ANG DTNBP1 COG4 GBA1 SGK1 GSTM1 IL36RN CYP1A1
BNIP3 HNF4A FOSL1 RBPMS2 CXCL10 MAP2K5 RBM8A CHST6 ERCC2 MAP1S MUC16 YARS2 SOAT1 HRAS FAS NKX2-5 AQP2 TERT GSTO1 TYR NOD2 AAAS SLC6A8 NPPB TSHR
ERP44 RAB27A SNIP1 HDAC9 SERPINB3 DHX58 ERBB3 HSPB7 DRD1 SLC14A1 SLC2A3 ATXN2 BCL11A MT-ND1 CLEC4M DBH ITPA PROZ ACE2 PHLDA1 NPPC CGB3 NCOA4 STX5 TGFBR1
GJB2 MET TXNDC12 PCBP2 SPG11 MCM2 CBL NR2F2 TLR3 DPYD KDM1A ATP5F1B EDNRB RHOT1 AIRE OR3A1 GIMAP7 CALR GFRA2 CARD11 NME1 FBXO32 TFR2 CDKN2B-AS1 MAPK1
NSD1 CHD7 RGS12 TNNT2 SSX1 HDAC3 MIR198 DCLRE1C GHRL SORL1 BACH2 PRKD1 TSPAN12 ARL4A TIMP2 CARD8 SMAD2 CD4 HOXD12 BCL2L2 NFKBIL1 CTNNAL1 PCA3 IDE WWOX
CFLAR TUSC3 FOXM1 RAC1 ERBB4 ZNF76 LPAR4 ABCC8 GH1 PRL WNT4 SELPLG MPZ HAND1 ELANE HCK PROK1 BCL2 MAP3K7 ADAM28 MLC1 MUTYH TAT HUWE1 IFNG
MMP3 MEFV C3AR1 EPO SLC6A4 NBR1 SNCAIP CYBB CXCL12 SLC41A1 FH RCHY1 PTGES PVALB FGFR3 MTA1 CD209 PCDH19 MLH1 NOTCH4 TREM1 CSNK2A1 UBE2D3 TAP1 KL
KIR2DS4 GATA3 IGF1R SLAMF7 MAPK14 MKI67 THRA GLI2 SRC PAX8 CYTH2 SLC7A5 SUMO3 GIMAP1 SLC5A6 GSK3B DCLRE1A MAP2K2 JAZF1 LHCGR WDR77 RAB29 AQP4 HJURP MBL2
IL10 NOG MOG DNMT3A ABCB1 HOXD11 SMAD1 SLC28A3 TLR4 BACE1 ELOVL4 NAA10 MCM10 PPP1R12A ANGPT1 GJC1 RAB9A MAPK8 FANCD2 PSEN1 TMC1 TNFRSF10B ARRB1 PROC HNF1A
CHRND NFE2L2 ACO1 RAB5B BTBD8 EMSY COL5A1 ARIH1 FKBP5 CRYGD PRNP XPO1 STAM BIRC5 C1QA DISC1 HLA-C FGA CLEC16A VWF DRD2 SPHK1 ADAMTS13 CALB1 CADM1
CRHR1 RHO ACSS2 DYSF GPBAR1 GABRG1 AGT SFTPA2 PROS1 TMBIM6 ENAM GSK3A TRPV4 CHRNA5 GNLY PLA2G4A RXFP2 KCNA5 ACD TNFAIP1 PER1 ESR2 CD55 NCAN ARF6
HLA-DMB PPP2R5A PTEN GALNS IGF2R MAF AMH RBM19 FMOD CXADR LMAN1 NPM1 RCOR1 CDK4 OTSC7 GBA2 CHAT P2RY1 FABP3 ALDH3B1 ADCY10 DUOX1 NR1D1 EPB42 MC2R
LCT XRCC3 S100B SAA2 SIAH1 IL1R1 SPRY1 LDLR BCL2L1 GAD1 SPRR2A EGR3 KDM5D LEP TLR9 RPS15 SOBP DUSP6 F8 TJP1 SOD2 KIN MT1F AHI1 IL4
PSMD7 ECA1 ZG16B HOXA@ MPL ALPQTL4 MSRB3 RNF2 MAP2K1 MC4R MUC4 RAB11B CASK MAPKAPK5 FBN1 BEST1 CARD14 IRS2 CDC45 ADRA2A DYRK1A C9orf72 APC CALCA CAMK2G
DDB2 LETM1 CXCL8 CDH1 SETD7 IAPP APOE CPA4 AR CCNB1 KIF23 MIR155 GRN DDHD2 CDV3 VPS52 LPAR2 TP73 MIR20A ID3 LDHB SPP1 RPS6KB2 DRD5 TRAP1
GNA15 MIR34A IL2RA CCN4 PRKCE RPL6 YWHAG ENPP2 ATP1A2 POU5F1 MTHFR FADS1 TPD52 DUX1 SERPINB5 SPRR1B MSH6 SERTAD1 PEX5 MX1 LIG4 SNAI1 ACE CHRNA7 SLC16A4
DKK1 CLEC4A BRIP1 POLB MT-ND6 RIMS2 HTR3D MUC1 PRTN3 TCF19 HSP90AA1 RIGI MMP9 ALOX15 LPIN1 CYP2D6 FSHR CTDNEP1 SCD BTNL2 IGF2BP2 CHGA CASP7 MAGT1 TLR6
JAM3 RB1CC1 CIITA F10 PPP3CA ANK1 RIMS3 KIR3DL1 NEDD8 PHEX HNRNPA1 NCOR2 TLR10 RNF168 CCDC40 PTX4 TRPV1 C2CD2L BIN1 MFRP CD8A CHRNA1 MIR195 ACY1 IL22
BCL2L11 TSC2 CREB1 CD276 UBE3A GSTP1 DLEC1 QKI MSRB2 GPR35 EZR C1QB MIXL1 CD34 PRRT2 PLSCR1 TRPM7 UGT1A7 MRAP TAF3 NF2 NOS3 NCR2 SERPINA12 FCGR2A
IGF2 LPAR1 SCN5A TSC1 GRM2 LRP1B GNL3 TERC ITGB2 SP1 ULBP2 CARM1 CPB2 DNMT3B TNC AIPL1 PROM1 COMP LASP1 EFHC2 VDR OLIG2 AMACR NUP107 MACROD1
SLC39A14 TPCN2 MIR574 IL17A DTL S100A12 CXXC1 HDAC2 C3 DKC1 TGIF2 LRP1 LMF1 IGF1 TYRP1 UCP2 ACP1 WASHC5 CLU BRAF COL17A1 TNFRSF10A GFER HLA-G SELENOW
MTPAP ABL1 TGM3 FES PGM2L1 PPIA SPRR2B NR3C2 CETP NQO1 ATP6V1E1 POLK TF MIR148B CXCR6 KPNB1 ACVRL1 CDC37 NOD1 IGHD CDKN1B CAPN10 MTM1 MIR182 IFNL1
CD99 PAK4 CCNT1 MIR199B EN2 DRD4 MIR328 SHH LARS1 F12 IL12B ID2 CLDN1 LPA SMYD3 SDC2 RAD21 TSG101 NHERF1 DPP4 MIR145 DDC ADGRE2 PTTG1 CASKIN1
NBPF3 FABP2 USP1 KAT5 SERPINA1 ZNF366 NCOR1 SIRT1 SOD1 ATP1A3 KDM5A C1S TXN2 MIR200C GTF2H2 VEGFA TPH1 GLA APOC1 DUX4L1 FCRL3 PAPPA HLA-DRB1 F2 HLCS
FADS2 VKORC1 HSPA12A REST CBS ARRB2 S1PR1 SP4 NR3C1 ASAP3 BMP7 PANK2 KCNMB4 ITGAV CAT KCNE1 ABCA4 ASTL SIRT4 C1QC PKLR IFNA1 IFRD1 HTN3 SEC23B
METTL3 SUMO2 SLPI H4C16 POR INSL3 RB1 AKR1B1 F13A1 GJB6 PCNA AJAP1 TRIM22 BIRC3 POMC UBR5 FSHB ADAM33 GIT1 ABCA3 HTRA2 CD80 PLG LIM2 MITF
SLC28A1 RAN VIM GSTT1 BRCA1 TLR5 ST8SIA2 GRIK4 DEFB103B STAT4 MIR137 TGFB1 CREBBP NFKB1 MECP2 OPRM1 PTPN1 LINC00963 ELAVL1 IL21 IGFBP5 CRP COL1A1 ETF1 MICA
EPAS1 APLP1 GCK FGB PDGFRB LAG3 HNRNPK FXN TNFRSF1B CCNE2 WFS1 LCE3B BTLA NOTCH1 PTN GLTP ARF1 HMOX1 SPRR2E LAPTM5 LPL THEM5 PAXIP1 PLIN1 PRF1
SEPTIN2 KIT DNMT1 WWTR1 ITCH TLR1 MGMT NFYB INSR SDC4 MALT1 ISYNA1 RAB8A DMP1 RHOA TMPRSS6 KIR2DL1 EDIL3 PPP1R18 FXR1 SERPINA10 PRDM16 HLA-DMA MST1R NT5C
HGD LRP5 ARX SLC7A11 IL1RN CDK9 STOX2 KCNMB1 CYP2C19 CDC34 POLL DAZAP1 MIF WT1 STAT5B HSD3B1 SUMF1 MIR196A2 CD36 SLC2A1 BGN PLA2G2A SUMO1 CD83 TMPRSS2
TNFRSF11B EPDR1 NF1 ADIPOQ CTSD CTBP2 SFTPA1 SCFD1 PIN1 CX3CR1 LMNA PIK3CB ADD1 PRKCZ MMP14 SMO KRAS EYA4 ZBTB16 CXCR4 HFE MYD88 GEN1 SDC1 F5
DLST ERCC1 MGP PPP2CA ABCG2 NECTIN4 IL13 ITLN1 STIP1 IL22RA2 MIR7-1 BLK BST2 JAK2 TOP2B NPM2 CST3 PLA2G7 ADAMTS6 GPC1 NT5C3A ADH1C NHEJ1 AGER RIPK2
HOXD13 ADH1B NPHS2 NTHL1 HSPG2 ETV4 SOX2 ACIN1 BANK1 PEPD ST3GAL5 APLNR PSORS4 COIL HSPB1 CCND1 CYP27B1 ASNS SPTB CASP1 IGF2BP3 MUM1 KLRK1 GABPA RAD51
SALL3 ADA SUZ12 TTN ANGPTL2 GATA6 PAG1 TNFSF4 COL7A1 KIR3DL2 MCM5 ABL2 MSMB STRA8 DDB1 TET2 GRK5 CD163 NQO2 ATRX EZH2 UGT2A3 AICDA AGR2 IDH1
SPRR1A SMG6 FUS MUC6 KLK3 CDKN2D GHSR CD28 LCN2 F9 SLC6A2 OSBPL1A NCAM1 HIF1AN TRIM11 CENPC ARHGEF2 FMO3 INS TP63 MMP11 C4A RNF128 PARP1 MAPK3
MAP3K5 CAV3 GALC NKX2-1 LRRK2 THOP1 FHL1 TBX21 ERBB2 RASSF1 FOS GPX1 PIR ASH2L GGA3 IL2 RELA EPOR ADRB2 CCNA2 PRKDC RRM1 TRAF6 NGF IL17F
SLC4A1 MGRN1 LTF DHDH PIK3CA IL1B FOXP3 G6PD ROBO1 COL5A2 ALDH2 VAPB GSN MYOD1 PLAUR CNR1 PLAU KDM5B FBXW7 TNFSF10 SAFB2 PGR GJC2 ALB DEFA5
CUL5 GLP1R FOXP1 PCGF6 CDKN2C IGFBP3 SSTR4 MZF1 ATXN8OS CDKN1C RIPK3 SEPTIN9 UBA3 C1R BCAR1 HSF1 MIR29C MIR7-2 FGF23 PLAC1 GCH1 SOX4 GAST SLC4A4 TFPI
AURKA GJA5 TYMP DCN ZEB1 UGT1A9 CYP3A5 S100A8 CNOT2 RBP1 ARL4C EFNB3 SERPINE1 PPARGC1A PIK3R1 COMT LCE3C TIMP1 MARCO GLO1 FCN3 CPLX1 ST2 PKD1 CD40LG
AGPAT2 RXRA GDAP1 ETS1 BRCA2 ALK CCDC39 CTNNBL1 PTBP2 SARAF FZR1 THBD EPHB6 NOS1 RBCK1 CHRM1 BDNF CRELD2 PRMT1 SOST MASP1 KISS1 PABPC1 IL33 PPARG
HSPA1A BAX TFRC SIRT2 CIP2A CNNM4 BPIFA1 TMPRSS15 ABCE1 HNRNPDL POT1 LIPC LOC642355 H2AC18 FGFR1 MIR146A PON1 BCL6 NRIP1 MMP2 FTO CYP2C9 SYK ASTN1 SPN
ABCA1 RET WEE1 PORCN ACTA2 E2F1 HTR1A RAD50 UGT1A1 DCX HPDL TRB SOCS2 CDA GCGR ARL4D CACNA1H MIR196A1 RSAD2 MEF2B UCHL1 TCF4 CCL24 NLRP1 MAP3K14
KCNH2 APOA2 LIPE FCHO2 WSB1 CTLA4 IL23R CENPB DUOX2 ANKK1 PDE4A DLGAP4 CRB2 RAPGEF2 NGFR RNASE8 SPRR2F IL19 HMCN1 MYT1L EGF SST NCF2 SPRR4 ANXA5
SHBG TLR2 PSCA CDC73 ICAM1 SPRR3 NTRK3 PAX9 MIR222 SNX27 PYCARD APP PIK3CD INPP5E HLA-B ABCC1 KIR2DL3 DNAJB6 RECQL4 TRH HLA-DRA VEGFD WIF1 UBE2I ACAT1
DAPK1 VPS26B PDCD6IP SNAP25 PTGS2 MPO ACOT13 RBL2 IRF3 NFYC FFAR4 PGLYRP1 SPSB2 XRCC1 LIN28B HP EPHB3 IQGAP1 CCNA1 FCGRT DNAAF5 SERPINE2 PDIA6 BCL10 GLRA1
IGF2BP1 CHUK HLA-A CPT2 CYP3A4 ROR1 GDF5 BMI1 DDX4 C5 CYP2U1 MGLL RHOC IFNL3 ANGPT2 SPRR2G PRAME HBB DUSP13B MRE11 NFYA SLC18A2 RHBDD1 MRC1 BAK1
DICER1 FTH1 GREM1 EDAR CA9 LYVE1 CDKN2A TNFRSF13B DLG4 NPR2 ITGAM RTN4 STAT5A AFF1 PRDX3 SLC67A1 FECH NOP56 MIR197 TXNDC16 APOC3 LEPQTL1 SPINK1 PINK1 CLIC1
TNFRSF1A STUB1 MCU ALOX5 IKBKG ING1 ID4 NBN UNG GAD2 PPARA VCAN CEACAM1 HDAC1 RETN TNFSF12 RLN3 BUB1 SCN9A IKBKB MYOC SPINK9 CD1D NDUFAF1 LBX1
IL6R LCA5 DDX6 CEBPB CTPS1 CLCN2 FGFR2 PRKN VPS54 SNCA CKMT1A ALDH1A1 TERF1 SLC16A1 CAMK2D FLG RXFP4 NUP214 NOXO1 CEACAM5 CD1B MIR410 MIF-AS1 PIK3R3 SRY
RPL19 ARHGAP45 MED13L CACNA1A CEP55 SFRP1 DLG2 F2R ERG ESM1 CRYAB TMEM127 PDIA2 SPARC SH2D2A KHDRBS1 TNPO1 KEL SLC17A8 CCNE1 SLC19A3 RARB F3 CD14 DPY19L2
SLC4A11 DSPP LGALS1 CENPA RUNX1 MIR21 CRISP2 MBNL1 MCM4 MIR205 BLMH SNRPA MAOB SAFB SREBF1 GLDC MYBPC3 TCF23 SEC14L3 TRIP12 HRH4 COL18A1 VIPR2 ASIP AKT1
NOX4 LYN TDP1 IL22RA1 RIPK1 PRKCQ ARHGEF12 UGT2B17 DEFB126 ID1 SULT1A3 ARHGAP1 SLBP AQP1 CSTB NR4A2 JAK1 CDO1 POU2F1 IRF4 ATP6V1H GJA1 CD86 JUNB PTH1R
SPECC1 TRIM32 HSPB2 CGA XIAP SERPINC1 CTNNB1 CCR5 CAND1 NDUFA2 CAMP ANGPTL4 TNF ESR1 ABCC6 TPMT IRF6 ATM THRB MAOA CLOCK RHOT2 HPGD NES CTSB
RUNX1T1 H3-4 H2AX TPX2 FHIT SDHB CTCF IRAK1 TNFRSF14 MIR7-3 TNFSF13B TP53 UGT1A10 UBE2Q1 CD59 SDHD HNRNPD GJB3 PKD2 KCNQ1 EGFR TOP1 H19 TJP2 SAA1
PSPH TAS2R3 PEBP1 CASP3 WNT5B RPS27 KDR MUC2 ENO2 SOS1 UGT1A3 PHOX2B FTL FAAH MIR27A KDM6A RBL1 ECSIT EGR1 IFIH1 HNRNPF APLN TCF7L2 VPS26A ABCC10
ADM IRS1 PTPRQ VPS53 IL6 STING1 ERCC4 MDK FMR1 SLC28A2 TRIM21 GDF15 RYR1 PRKAR1A LIN28A NUP98 HIF1A DDX3X COTL1 BDKRB2 GCG STAT3 CSK STAT6 MAPT
ABO GAN S100P JAG1 LRP6 XYLT1 SSX2IP MYH9 PRKCA VHL FLT3 TOP2A ASPN LTB4R F7 IL6ST HNRNPC NTM MTOR SERPINF1 NISCH DARS1 ST8SIA1 GFRA1 AGO2
PAH TEK MYC PIK3R2 TARDBP MIR142 DEFB104A B2M MDM2 MCL1 MAVS RNASET2 AIF1 CDC42 BUB1B CAPZA1 TRIM24 GOLGA4 PROX1 NFIX PTPN22 ALPP KCNQ4 OXT CD44
LRIG3 CASP8 RCAN3 MIR504 CASP8AP2 PRSS1 MYLIP SH2B3 ITGB3 CFTR APEX1 TRIM13 EGLN1 MIR210 VCL ERAP1 CYP2A6 ROR2 OGG1 AHR PON2 PTX3 ABCC11 PMP22 EBAG9
TMCO1 CDKN1A PLK1 CCM2 CRK KITLG TRAF1 KCNN3 ACTN2 GAA DKK2 CHIA GHRH LTB4R2 SLC12A3 IL18 LINC01602 PAX2 GALT ADSL MICB ABCC2 LAMA2 CDR2 SMAD4
SPRR2D APOA1 ADRB3 OPN4 CCAR1 ACTA1 ATF6 ACKR3 TRPC1 GATA4
